# growth in exponential phase: decreased rate (sirolimus)

Organism: Saccharomyces cerevisiae S288C
Source: Saccharomyces Genome Database phenotype annotations

Genes whose perturbation gives this phenotype (2):
- TIF4631 (translation initiation factor eIF4G): overexpression, classical genetics, strong reduction in growth rate of the overexpressor in the presence of the TORC1 inhibitor rapamyci PMID:37984430
- TIF4632 (translation initiation factor eIF4G): overexpression, classical genetics, strong reduction in growth rate of the overexpressor in the presence of the TORC1 inhibitor rapamyci PMID:37984430

Parent terms: is a growth in exponential phase: decreased rate
